dITP diphosphatase activity
Dictyostelium discoideum, Gene Ontology annotations

Catalysis of the reaction: dITP + H2O = dIMP + H+ + diphosphate.

Identifier: GO:0035870
Synonyms: 2'-deoxyinosine-5'-triphosphate pyrophosphohydrolase activity; deoxyinosine triphosphate pyrophosphatase activity; dITP pyrophosphatase activity
Parent terms: is a nucleoside triphosphate diphosphatase activity
Aspect: molecular function
Evidence codes: IBA biological aspect of ancestor; IEA electronic annotation

Genes annotated directly (1):
- itpa (inosine triphosphatase): enables, IBA; IEA
